GO term: demethylase activity
Species: Dictyostelium discoideum
Database: Gene Ontology annotations
Description: Catalysis of the removal of a methyl group from a substrate.
Identifier: GO:0032451
Parent terms: is a catalytic activity
Child terms with annotated genes: sterol 14-demethylase activity (1); DNA demethylase activity (1); oxidative RNA demethylase activity (1); protein demethylase activity (2)
Aspect: molecular function
Evidence codes: IBA biological aspect of ancestor

Genes annotated directly (2):
- DDB_G0274205 (hypothetical protein): enables, IBA
- DDB_G0293582 (2-oxoglutarate and Fe-dependent oxygenase family protein): enables, IBA

Further genes annotated to more specific terms (4):
rbbB, CYP51, jcdG, alkB
